Organism: Mus musculus
Source: Alliance of Genome Resources disease annotations
Evidence codes: IEA electronic annotation

Associated genes (1):
- Ercc2 (excision repair cross-complementing rodent repair deficiency, complementation group 2): implicated via orthology, IEA based on ERCC2 (Hsa)

Disease: cerebrooculofacioskeletal syndrome 2
A cerebrooculofacioskeletal syndrome that has material basis in compound heterozygous mutation in the DNA repair gene XPD (ERCC2) on chromosome 19q13.
Identifier: DOID:0080912
Synonyms: COFS2
Parent terms: is a cerebrooculofacioskeletal syndrome; is a arthrogryposis multiplex congenita; is a intellectual disability; is a cataract; is a Craniofacial Abnormalities
